TMEM158 (Homo sapiens): relations recorded in MSigDB transcription factor motif sets

TMEM158 has its expression controlled by CBFA2T2; CBFA2T3; FOXF2; FOXO4; HNF1A; LEF1; SP1; STAT3; VDR.